# nerve development

Organism: Xenopus tropicalis
Source: Gene Ontology annotations
Aspect: biological process
Evidence codes: IBA biological aspect of ancestor

The process whose specific outcome is the progression of a nerve over time, from its formation to the mature structure.

Genes annotated directly: involved in, IBA (5):
- ngf (nerve growth factor)
- ppip5k1 (diphosphoinositol pentakisphosphate kinase 1)
- dag1 (dystroglycan 1)
- ntf4 (neurotrophin 4)
- bdnf (brain-derived neurotrophic factor)

Further genes annotated to more specific terms (7):
- chd7 (chromodomain helicase DNA binding protein 7)
- fbxo45 (F-box protein 45)
- magoh (mago homolog, exon junction complex subunit)
- nptx1 (neuronal pentraxin 1)
- plxna4 (plexin A4)
- sulf1 (sulfatase 1)
- sulf2 (sulfatase 2)

Identifier: GO:0021675
Parent terms: is a animal gross anatomical part developmental process; part of nervous system development
Child terms with annotated genes: cranial nerve development (3); innervation (4)
